acanthocephaliasis
Homo sapiens, Harmonizome dataset DISEASES Text-mining Gene-Disease Association Evidence Scores

A parasitic helminthiasis infectious disease that involves infection of the intestine caused by thorny-headed worms Macracanthorhynchus or Moniliformis moniliformis. The infection has_symptom abdominal pain, has_symptom distension, has_symptom fever, has_symptom decreased appetite, has_symptom nausea, has_symptom vomiting, has_symptom weight loss, has_symptom diarrhea, and has_symptom constipation or has_symptom bloody stools. (Human Disease Ontology, DOID_0050254)

Set type: disease
Association: gene-disease associations from automated text-mining of biomedical literature
Measurement: association by text-mining

Genes (3):
ALPG, ALPP, ALPL
